Organism: Homo sapiens
Source: Gene Ontology annotations
Aspect: cellular component
Evidence codes: IBA biological aspect of ancestor; IDA direct assay; IEA electronic annotation; IMP mutant phenotype; ISS sequence or structural similarity; NAS non-traceable author statement

Genes annotated directly (84):
- TEX55 (testis expressed 55): located in, IDA PMID:31429579
- AKAP4 (A-kinase anchoring protein 4): is active in, IDA PMID:34415320 | located in, IDA PMID:31429579
- LYZL4 (lysozyme like 4): is active in, IBA | located in, ISS; IEA
- TACR2 (tachykinin receptor 2): located in, IDA PMID:17437961
- IRGC (immunity related GTPase cinema): located in, IDA PMID:37195149
- DNAJB13 (DnaJ heat shock protein family (Hsp40) member B13): located in, IDA PMID:27486783; NAS PMID:36417862; IEA
- CFAP61 (cilia and flagella associated protein 61): is active in, IBA | located in, IDA PMID:35387802; IDA PMID:36659204
- DNAH6 (dynein axonemal heavy chain 6): located in, IDA PMID:39503742; IEA
- ATP1A1 (ATPase Na+/K+ transporting subunit alpha 1): located in, IDA (part of sperm) PMID:16861705
- CFAP70 (cilia and flagella associated protein 70): located in, IDA PMID:31621862; IDA PMID:37934199
- RSPH1 (radial spoke head component 1): is active in, IBA | located in, NAS PMID:36417862; ISS; IEA
- TACR1 (tachykinin receptor 1): located in, IDA PMID:17437961
- CFAP251 (cilia and flagella associated protein 251): is active in, IBA | located in, IDA PMID:30122540
- RSPH10B2 (radial spoke head 10 homolog B2): located in, IDA PMID:31429579
- DNAH2 (dynein axonemal heavy chain 2): located in, IMP PMID:30811583; IDA PMID:31178125; IEA
- C11orf42 (chromosome 11 open reading frame 42): is active in, IBA | located in, IDA PMID:31429579
- DNHD1 (dynein heavy chain domain 1): is active in, IBA | located in, IDA PMID:34932939; IEA
- RSPH14 (radial spoke head 14 homolog): located in, NAS PMID:36417862
- TTLL3 (tubulin tyrosine ligase like 3): is active in, IBA | located in, ISS
- ZMYND12 (zinc finger MYND-type containing 12): located in, IDA PMID:37934199; IEA
- DCDC2C (doublecortin domain containing 2C): located in, IDA PMID:28395323
- WBP2NL (WBP2 N-terminal like): located in, IDA PMID:26116451
- DNAH1 (dynein axonemal heavy chain 1): is active in, IBA | located in, IDA PMID:11371505; IDA PMID:24360805; IDA PMID:39503742; IDA PMID:40146200; 1 more
- TTLL8 (tubulin tyrosine ligase like 8): is active in, IBA | located in, ISS
- DYNLL2 (dynein light chain LC8-type 2): located in, NAS PMID:36417862
- CLXN (calaxin): located in, IDA PMID:31429579
- DNALI1 (dynein axonemal light intermediate chain 1): located in, IDA PMID:31178125; IDA PMID:39503742; IDA PMID:40146200; IEA
- TMEM217 (transmembrane protein 217): part of, ISS
- SSX1 (SSX family member 1): located in, IMP PMID:36796361
- SAXO1 (stabilizer of axonemal microtubules 1): is active in, IBA | located in, IDA PMID:25673876
- DYNLT4 (dynein light chain Tctex-type 4): located in, IDA PMID:23789093
- CFAP206 (cilia and flagella associated protein 206): located in, NAS PMID:36417862
- RSPH9 (radial spoke head component 9): located in, NAS PMID:36417862; ISS; IEA
- DNAH9 (dynein axonemal heavy chain 9): located in, IDA PMID:39503742
- ODF1: is active in, IBA | located in, ISS
- DNAH12 (dynein axonemal heavy chain 12): located in, IDA PMID:40146200; IEA
- SPEF2: located in, IDA PMID:31048344; IDA PMID:31151990; IDA PMID:31278745
- DYDC1 (DPY30 domain containing 1): located in, NAS PMID:36417862
- DRC4 (dynein regulatory complex subunit 4): is active in, IBA | located in, ISS; IEA
- CST11 (cystatin 11): is active in, IBA | located in, IDA PMID:12072414
- KCNU1 (potassium calcium-activated channel subfamily U member 1): located in, IDA PMID:24670955
- TTC29 (tetratricopeptide repeat domain 29): is active in, IBA | located in, IDA PMID:31735292; IMP PMID:31735294; IDA PMID:37934199
- DNAH17 (dynein axonemal heavy chain 17): located in, IDA PMID:31178125; IDA PMID:39503742
- DRC9 (dynein regulatory complex subunit 9): is active in, IBA | located in, ISS; IEA
- USP26 (ubiquitin specific peptidase 26): located in, IMP PMID:34202084
- MNS1 (meiosis specific nuclear structural 1): is active in, ISS | located in, ISS; IEA
- TEKT5 (tektin 5): is active in, ISS; IBA | located in, IEA
- ABHD2 (abhydrolase domain containing 2, acylglycerol lipase): is active in, IBA | located in, IDA PMID:26989199
- CYB5D1 (cytochrome b5 domain containing 1): located in, NAS PMID:36417862
- RSPH10B (radial spoke head 10 homolog B): located in, IDA PMID:31429579
- DNAI2 (dynein axonemal intermediate chain 2): located in, IDA (part of sperm) PMID:18950741
- ATP1B1 (ATPase Na+/K+ transporting subunit beta 1): located in, IDA (part of sperm) PMID:16861705
- QRICH2 (glutamine rich 2): is active in, IBA | located in, IDA PMID:30683861
- CCR6 (C-C motif chemokine receptor 6): located in, IDA PMID:23765988; IEA
- FHAD1 (forkhead associated phosphopeptide binding domain 1): located in, IDA PMID:31429579
- DNAI1 (dynein axonemal intermediate chain 1): located in, IDA PMID:39503742
- CFAP58 (cilia and flagella associated protein 58): located in, IDA PMID:33314088; IEA
- SPACA9: is active in, IBA; IEA
- HVCN1 (hydrogen voltage gated channel 1): located in, IDA PMID:20144758
- NME5 (NME/NM23 family member 5): located in, NAS PMID:36417862; IEA
- DNAH8 (dynein axonemal heavy chain 8): is active in, IBA | located in, IDA PMID:31178125; IMP PMID:32619401
- RSPH3 (radial spoke head 3): located in, NAS PMID:36417862
- LRRC23 (leucine rich repeat containing 23): located in, IMP PMID:37804054; IEA
- ATP1B3 (ATPase Na+/K+ transporting subunit beta 3): located in, IDA (part of sperm) PMID:16861705
- CUL3 (cullin 3): located in, IDA PMID:28395323
- CFAP20 (cilia and flagella associated protein 20): is active in, ISS; IBA; IEA
- TEKT3 (tektin 3): is active in, ISS; IBA; IEA | located in, ISS; IEA
- CCDC146 (coiled-coil domain containing 146): located in, IDA PMID:38441556; IEA
- CT55 (cancer/testis antigen 55): located in, IDA PMID:36481789
- CFAP74 (cilia and flagella associated protein 74): located in, IMP PMID:32555313
- DNAH3 (dynein axonemal heavy chain 3): located in, IDA PMID:39503742; IDA PMID:39588341; IEA
- TEKT4 (tektin 4): is active in, ISS; IBA
- HYDIN (HYDIN axonemal central pair apparatus protein): located in, IDA PMID:31429579
- CATSPER1: located in, IDA PMID:16625279
- ROPN1L (rhophilin associated tail protein 1 like): located in, NAS PMID:36417862
- TCP11 (t-complex 11): is active in, IBA | located in, IDA PMID:21597245; ISS
- NEK5 (NIMA related kinase 5): located in, IDA PMID:31429579
- SPATA3 (spermatogenesis associated 3): is active in, IBA | located in, IDA PMID:31429579
- CFAP65 (cilia and flagella associated protein 65): is active in, IBA | located in, IDA PMID:31413122; IEA
- RSPH6A (radial spoke head 6 homolog A): located in, NAS PMID:36417862; ISS; IEA
- CFAP53 (cilia and flagella associated protein 53): is active in, ISS | located in, ISS
- MT-RNR2 (mitochondrially encoded 16S RNA): located in, IDA PMID:30920769
- CFAP45 (cilia and flagella associated protein 45): is active in, ISS; IEA | located in, IDA PMID:31429579
- IQUB (IQ motif and ubiquitin domain containing): located in, NAS PMID:36417862; ISS; IEA

Genes annotated directly: is active in, IEA (16):
- TUBB4B (tubulin beta 4B class IVb)
- CLPSL2 (colipase like 2)
- CIMAP1A (ciliary microtubule associated protein 1A)
- SPMIP11
- SPMIP8
- SPMIP9
- DRC1 (dynein regulatory complex subunit 1)
- ODAD3 (outer dynein arm docking complex subunit 3)
- SPMIP6
- EPPIN (epididymal peptidase inhibitor)
- SPMIP10
- PACRG (parkin coregulated)
- TUBA1A (tubulin alpha 1a)
- PMFBP1 (polyamine modulated factor 1 binding protein 1)
- CFAP57 (cilia and flagella associated protein 57)
- TUBA3D (tubulin alpha 3d)

Genes annotated directly: is active in, ISS; IEA (29):
- CFAP95 (cilia and flagella associated protein 95)
- SPAG8
- RIBC1 (RIB43A domain with coiled-coils 1)
- PIERCE2 (piercer of microtubule wall 2)
- CIMIP2A (ciliary microtubule inner protein 2A)
- NME7 (NME/NM23 family member 7)
- CFAP276 (cilia and flagella associated protein 276)
- CFAP141 (cilia and flagella associated protein 141)
- CFAP210 (cilia and flagella associated protein 210)
- TEKTIP1 (tektin bundle interacting protein 1)
- RIBC2 (RIB43A domain with coiled-coils 2)
- EFHB (EF-hand domain family member B)
- TEKT2 (tektin 2)
- EFHC2 (EF-hand domain containing 2)
- EFCAB6 (EF-hand calcium binding domain 6)
- CFAP77 (cilia and flagella associated protein 77)
- CFAP52 (cilia and flagella associated protein 52)
- DUSP21 (dual specificity phosphatase 21)
- TSSK6 (testis specific serine kinase 6)
- ENKUR (enkurin, TRPC channel interacting protein)
- PIERCE1 (piercer of microtubule wall 1)
- CFAP90 (cilia and flagella associated protein 90)
- CIMIP2C (ciliary microtubule inner protein 2C)
- CFAP107 (cilia and flagella associated protein 107)
- TEKT1 (tektin 1)
- CFAP68 (cilia and flagella associated protein 68)
- CFAP161 (cilia and flagella associated protein 161)
- TSSK3 (testis specific serine kinase 3)
- TEKTL1 (tektin like 1)

Genes annotated directly: is active in, ISS (4):
- CFAP126 (cilia and flagella associated protein 126)
- CFAP144 (cilia and flagella associated protein 144)
- EFHC1 (EF-hand domain containing 1)
- SAXO4 (stabilizer of axonemal microtubules 4)

Genes annotated directly: is active in, IBA (7):
- LYZL6 (lysozyme like 6)
- TXNDC2 (thioredoxin domain containing 2)
- SPACA3
- SAXO2 (stabilizer of axonemal microtubules 2)
- SPACA5
- TCP11X1 (t-complex 11 family, X-linked 1)
- TCP11X2 (t-complex 11 family, X-linked 2)

Genes annotated directly: located in, ISS; IEA (14):
BBOF1 CIMIP4 CCDC181 SPATA19 KIF9 IFT27 DRC3 ATP2B4 LRRC46 MROH2B DRC5 TPPP2 MORN5 CBY1

Genes annotated directly: located in, IEA (19):
- RNF38 (ring finger protein 38)
- NME8 (NME/NM23 family member 8)
- AK1 (adenylate kinase 1)
- AKAP3 (A-kinase anchoring protein 3)
- HSP90AA1 (heat shock protein 90 alpha family class A member 1)
- PRKACA (protein kinase cAMP-activated catalytic subunit alpha)
- SPAG16
- LDHC (lactate dehydrogenase C)
- PPP3R2 (protein phosphatase 3 regulatory subunit B, beta)
- CFAP221 (cilia and flagella associated protein 221)
- AK8 (adenylate kinase 8)
- DNAH10 (dynein axonemal heavy chain 10)
- DRD2 (dopamine receptor D2)
- SLIRP (SRA stem-loop interacting RNA binding protein)
- ADGB (androglobin)
- TSSK4 (testis specific serine kinase 4)
- DNAH7 (dynein axonemal heavy chain 7)
- OAZ3 (ornithine decarboxylase antizyme 3)
- AK2 (adenylate kinase 2)

Genes annotated directly: located in, ISS (7):
CABCOCO1, FLACC1, IFT88, MYCBPAP, NSUN7, ODF2, RPGR

Complexes and other annotated entities (1):
- Radial spoke complex, flagellar variant: located in, NAS PMID:36417862

Further genes annotated to more specific terms (94):
- ADAM32 (ADAM metallopeptidase domain 32)
- AK7 (adenylate kinase 7)
- ATG16L1 (autophagy related 16 like 1)
- ATP1A4 (ATPase Na+/K+ transporting subunit alpha 4)
- CABS1 (calcium binding protein, spermatid associated 1)
- CABYR (calcium binding tyrosine phosphorylation regulated)
- CALM1 (calmodulin 1)
- CALM2 (calmodulin 2)
- CALM3 (calmodulin 3)
- CATSPER2
- CATSPER3
- CATSPER4
- CATSPERB (catsper channel auxiliary subunit beta)
- CATSPERD (catsper channel auxiliary subunit delta)
- CATSPERE (catsper channel auxiliary subunit epsilon)
- CATSPERG (catsper channel auxiliary subunit gamma)
- CATSPERH (catsper channel auxiliary subunit eta)
- CATSPERQ (catsper channel auxiliary subunit theta)
- CATSPERT (catsper channel auxiliary subunit tau)
- CATSPERZ (catsper channel auxiliary subunit zeta)
- CBY3 (chibby family member 3)
- CCDC172 (coiled-coil domain containing 172)
- CCDC34 (coiled-coil domain containing 34)
- CCDC42 (coiled-coil domain containing 42)
- CD52 (CD52 molecule)
- CETN1 (centrin 1)
- CETN2 (centrin 2)
- CFAP119 (cilia and flagella associated protein 119)
- CFAP69 (cilia and flagella associated protein 69)
- CIBAR1 (CBY1 interacting BAR domain containing 1)
- CNBD2 (cyclic nucleotide binding domain containing 2)
- CTSH (cathepsin H)
- DDX6 (DEAD-box helicase 6)
- DEFB1 (defensin beta 1)
- DRC8 (dynein regulatory complex subunit 8)
- EFCAB9 (EF-hand calcium binding domain 9)
- FSCB (fibrous sheath CABYR binding protein)
- FSIP2 (fibrous sheath interacting protein 2)
- GABARAP (GABA type A receptor-associated protein)
- GARIN2 (golgi associated RAB2 interactor family member 2)
- GK2 (glycerol kinase 2)
- GSTM3 (glutathione S-transferase mu 3)
- HSPD1 (heat shock protein family D (Hsp60) member 1)
- HYAL3 (hyaluronidase 3)
- IFT172 (intraflagellar transport 172)
- IFT81 (intraflagellar transport 81)
- IL4I1 (interleukin 4 induced 1)
- KIF2A (kinesin family member 2A)
- LDHA (lactate dehydrogenase A)
- NHERF1 (NHERF family PDZ scaffold protein 1)
- ODAD1 (outer dynein arm docking complex subunit 1)
- PCDH11Y (protocadherin 11 Y-linked)
- PFKM (phosphofructokinase, muscle)
- PGAM4 (phosphoglycerate mutase family member 4)
- PGK2 (phosphoglycerate kinase 2)
- PSMA6 (proteasome 20S subunit alpha 6)
- PTCHD3 (patched domain containing 3 (gene/pseudogene))
- RAP1A (RAP1A, member of RAS oncogene family)
- RHO (rhodopsin)
- SCNN1A (sodium channel epithelial 1 subunit alpha)
- SEPTIN10 (septin 10)
- SEPTIN12 (septin 12)
- SEPTIN2 (septin 2)
- SEPTIN4 (septin 4)
- SEPTIN6 (septin 6)
- SEPTIN7 (septin 7)
- SLC22A14 (solute carrier family 22 member 14)
- SLC26A3 (solute carrier family 26 member 3)
- SLC26A6 (solute carrier family 26 member 6)
- SLC26A8 (solute carrier family 26 member 8)
- SLC9B1 (solute carrier family 9 member B1)
- SLC9B2 (solute carrier family 9 member B2)
- SPA17
- SPAG6
- SPATA33 (spermatogenesis associated 33)
- SPATA7 (spermatogenesis associated 7)
- SQSTM1 (sequestosome 1)
- TACR3 (tachykinin receptor 3)
- TBC1D21 (TBC1 domain family member 21)
- TLE6 (TLE family member 6, subcortical maternal complex member)
- TMEM232 (transmembrane protein 232)
- TOMM20 (translocase of outer mitochondrial membrane 20)
- TSGA10 (testis specific 10)
- TUBB (tubulin beta class I)
- TUBB1 (tubulin beta 1 class VI)
- TUBB2A (tubulin beta 2A class IIa)
- TUBB2B (tubulin beta 2B class IIb)
- TUBB3 (tubulin beta 3 class III)
- TUBB4A (tubulin beta 4A class IVa)
- TUBB8 (tubulin beta 8 class VIII)
- UNC119B (unc-119 lipid binding chaperone B)
- VDAC2 (voltage dependent anion channel 2)
- VPS13A (vacuolar protein sorting 13 homolog A)
- WDR19 (WD repeat domain 19)

GO term: sperm flagellum
A microtubule-based flagellum (or cilium) that is part of a sperm, a mature male germ cell that develops from a spermatid.
Identifier: GO:0036126
Synonyms: sperm cilium; sperm tail
Parent terms: is a 9+2 motile cilium
Child terms with annotated genes: outer dense fiber (7); sperm fibrous sheath (9); sperm midpiece (86); sperm annulus (13); sperm principal piece (70); sperm end piece (30)
